Organism: Bos taurus
Source: Gene Ontology annotations
Aspect: biological process
Evidence codes: IEA electronic annotation

Genes annotated directly (1):
- DGKD (diacylglycerol kinase delta): involved in, IEA

GO term: positive regulation of clathrin-dependent endocytosis
Any process that activates or increases the frequency, rate or extent of clathrin-mediated endocytosis.
Identifier: GO:2000370
Synonyms: positive regulation of clathrin coated pit-dependent endocytosis; positive regulation of clathrin-mediated endocytosis
Parent terms: is a positive regulation of receptor-mediated endocytosis; is a regulation of clathrin-dependent endocytosis
Regulates: positively regulates clathrin-dependent endocytosis
